Gene list: mRNA editing complex
Species: Homo sapiens
Database: Enrichr library Jensen COMPARTMENTS
Set type: proteins located in a subcellular compartment
Resource: http://compartments.jensenlab.org/

Genes (125):
A1CF, ACAA1, ACE, ACSL5, ACSL6, ACSM1, ADAR, ADARB1, ADARB2, ADAT1, AICDA, APOB, APOBEC1, APOBEC2, APOBEC3A, APOBEC3B, APOBEC3F, APOBEC3G, APOE, BAG4, BBS2, CACNB2, CCL3, CD1A, CD4,
CD5, CD8B, CDA, CDX1, CELF2, CFI, COL14A1, CREM, CRP, CTRC, CXCL16, DAG1, DEFB103A, DEFB103B, DNAJB11, DPYSL4, DYNC1I2, EARS2, EFS, ETV3, FABP6, FOXJ2, GEN1, GML, GNPTG,
GRIA2, GRIK1, GRIK4, GSR, H2BC15, HCCS, HINT1, HLA-DOB, HNRNPAB, HNRNPR, HTR2A, HTR2C, IL2, INS, ITGA2B, KANTR, KAT6B, KCNQ1OT1, KHSRP, KLK1, LARS1, LDB3, LDHA, LDLR, LINC-PINT,
LXN, MAPK1IP1L, MARK3, MB, MCM6, MEMO1, METTL3, MSRB2, MT-CYB, MT-TS2, MTPAP, MTPN, MUC13, NACAD, NR4A3, P2RY12, PES1, PIK3C2A, PLAGL1, PNP, PRKCG, PTGS2, PTS, RASL12, RBM47,
RCBTB1, REN, REXO2, SDHAF2, SMOC1, SPEN, SPRY1, SRSF5, SRSF6, SYNCRIP, TENT2, TET1, TIMP4, TMEFF2, TNFRSF17, TNFRSF21, TNNI3, TRAPPC11, TRARG1, TUT1, TUT4, TWF1, VSX2, ZNF177, ZNF274
